# INDECAINIDE

Organism: Homo sapiens
Source: Probes & Drugs

Targets (10):
- SCN10A (sodium voltage-gated channel alpha subunit 10): blocker; drug target
- SCN11A (sodium voltage-gated channel alpha subunit 11): blocker; drug target
- SCN1A (sodium voltage-gated channel alpha subunit 1): blocker; drug target
- SCN2A (sodium voltage-gated channel alpha subunit 2): blocker; drug target
- SCN3A (sodium voltage-gated channel alpha subunit 3): blocker; drug target
- SCN4A (sodium voltage-gated channel alpha subunit 4): blocker; drug target
- SCN5A (sodium voltage-gated channel alpha subunit 5): inhibitor
- SCN7A (sodium voltage-gated channel alpha subunit 7): blocker; drug target
- SCN8A (sodium voltage-gated channel alpha subunit 8): blocker; drug target
- SCN9A (sodium voltage-gated channel alpha subunit 9): blocker; drug target
